Cell type: Myeloid cells, Peritoneum
Species: Mus musculus
Database: singleCellBase
Papers: Select autophagy genes maintain quiescence of tissue-resident macrophages and increase susceptibility to Listeria monocytogenes
Tissue: Peritoneum

Markers, PMID 31959973 (1):
Csf1r

Markers, PMID 31959973 (1):
Csf2r
